telomerase holoenzyme complex (GO:0005697)
Caenorhabditis elegans, WormEnrichr library Coexpression Predicted GO Cellular Component 2018

Set type: genes predicted for the term from their co-expression with genes already linked to it

Genes (98):
- act-2 (Actin-2)
- adr-2 (Double-stranded RNA-specific adenosine deaminase adr-2)
- bath-42 (BTB and MATH domain-containing protein 42)
- bub-3 (Mitotic checkpoint protein bub-3)
- C27F2.10 (PCI domain-containing protein 2 homolog)
- ccch-5 (C3H1-type domain-containing protein)
- cdc-25.3 (M-phase inducer phosphatase cdc-25.3)
- cdk-1 (Cyclin-dependent kinase 1)
- cec-3 (Chromo domain-containing protein cec-3)
- ceh-93 (Homeobox domain-containing protein)
- csn-4 (COP9 signalosome complex subunit 4)
- cyb-1 (G2/mitotic-specific cyclin-B1)
- cyn-11 (Peptidyl-prolyl cis-trans isomerase 11)
- div-1 (DNA polymerase alpha subunit B)
- dnc-3 (DyNactin Complex component)
- dnj-11 (DnaJ homolog subfamily C member 2)
- dnj-23 (J domain-containing protein)
- dsh-2 (DiSHevelled related)
- eaf-1 (Ell-associated factor Eaf)
- efl-1 (E2F/DP family winged-helix DNA-binding domain-containing protein)
- F13B12.1 (IWS1-like protein)
- F56F11.4 (AAA+ ATPase domain-containing protein)
- fbxl-2 (F-box domain-containing protein)
- fkh-4 (Forkhead box protein fkh-4)
- flh-1 (FLYWCH transcription factor 1)
- fzy-1 (WD repeat-containing protein fzy-1)
- gad-1 (Gastrulation defective protein 1)
- gadr-2 (Leucine-rich repeat-containing protein)
- gcna-1 (Germ cell nuclear acidic-1 protein)
- gtf-2E2 (Transcription initiation factor IIE subunit beta)
- gtf-2F2 (General transcription factor IIF subunit 2)
- gut-2 (U6 snRNA-associated Sm-like protein LSm2)
- H35B03.2 (Ribonuclease P protein subunit p30)
- hal-2 (Coiled-coil domain-containing protein)
- hcf-1 (Host cell factor homolog hcf-1)
- henn-1 (Small RNA 2'-O-methyltransferase)
- him-10 (Kinetochore protein Nuf2 homolog)
- hsr-9 (Protein hsr-9)
- hyls-1 (Centriolar and ciliogenesis-associated protein hyls-1;Hydrolethalus syndrome protein 1 homolog)
- ify-1 (Securin-like protein)
- imp-1 (IntraMembrane Protease (IMPAS) family)
- lab-1 (Long arms of the bivalent protein 1)
- lin-35 (Retinoblastoma-like protein homolog lin-35)
- lin-53 (putative histone-binding protein lin-53)
- lin-56 (Protein lin-56)
- lmn-1 (Lamin-1)
- lrr-1 (PIF1/LRR1 pleckstrin homology domain-containing protein)
- mcm-3 (DNA replication licensing factor MCM3)
- mcm-4 (DNA replication licensing factor mcm-4)
- mdf-2 (HORMA domain-containing protein;Mitotic spindle assembly checkpoint protein MAD2A)
- mis-12 (uncharacterized protein)
- nasp-2 (Tetratricopeptide SHNi-TPR domain-containing protein)
- ncbp-1 (Nuclear cap-binding protein subunit 1)
- nhr-2 (Nuclear hormone receptor family member nhr-2)
- orc-5 (Origin recognition complex subunit 5 C-terminal domain-containing protein)
- pafo-1 (RNA polymerase II-associated factor 1 homolog)
- pap-1 (Poly(A) polymerase)
- parp-2 (Poly)
- patr-1 (Protein PAT1 homolog 1)
- pcn-1 (Proliferating cell nuclear antigen)
- pes-10 (Patterned expression site protein 10)
- pir-1 (RNA/RNP complex-1-interacting phosphatase homolog)
- plk-1 (Serine/threonine-protein kinase plk-1)
- plrg-1 (Pleiotropic regulator 1)
- pold-2 (putative DNA polymerase delta small subunit)
- pqbp-1.1 (WW domain-containing protein)
- pri-1 (DNA primase small subunit)
- prmt-9 (PRotein arginine MethylTransferase)
- ran-1 (GTP-binding nuclear protein ran-1)
- rde-8 (RNase NYN domain-containing protein)
- rfc-4 (Replication factor C subunit 4)
- rnr-2 (Ribonucleoside-diphosphate reductase small chain)
- row-1 (C2H2-type domain-containing protein)
- rpa-1 (putative replication factor A 73 kDa subunit)
- rpb-3 (DNA-directed RNA polymerase RpoA/D/Rpb3-type domain-containing protein)
- rsa-1 (Serine/threonine-protein phosphatase 2A regulatory subunit rsa-1)
- rtfo-1 (RNA polymerase-associated protein RTF1 homolog)
- san-1 (BUB1 N-terminal domain-containing protein)
- sas-5 (Spindle assembly abnormal protein 5)
- sir-2.1 (NAD-dependent protein deacetylase sir-2.1)
- skr-2 (Skp1-related protein)
- smn-1 (Tudor domain-containing protein)
- sut-6 (FHA domain-containing protein)
- swsn-2.2 (SWI/SNF chromatin-remodeling accessory subunit 2)
- szy-5 (C2H2-type domain-containing protein)
- tads-1 (Replication termination factor 2)
- tba-1 (Tubulin alpha chain)
- tdp-1 (Tar DNA-binding protein homolog 1)
- tsp-12 (Tetraspanin-12)
- ubc-25 (Ubiquitin-conjugating enzyme E2 25)
- ubq-1 (Ubiquitin-related)
- ung-1 (Uracil-DNA glycosylase)
- usp-14 (Ubiquitin carboxyl-terminal hydrolase 14)
- wdr-5.1 (WD repeat-containing protein wdr-5.1)
- Y116A8C.19 (C3H1-type domain-containing protein)
- Y60A9.3 (C3H1-type domain-containing protein)
- zen-4 (Kinesin-like protein)
- zhp-3 (Zip homologous protein 3)
